Organism: Homo sapiens
Source: MSigDB 2026.2.Hs, GO biological process

Members (14):
EXOSC9, EXOSC8, DXO, EXOSC4, MAGOHB, EXOSC10, EXOSC7, SWT1, XRN1, EXOSC6, MAGOH, EXOSC5, ZCCHC7, DIS3

Set: GOBP_NUCLEAR_MRNA_SURVEILLANCE
nuclear mRNA surveillance
Exact source: GO:0071028
